ZNF280C (zinc finger protein 280C)
Homo sapiens, ChEA3 tissue library, skin

Content: genes co-expressed with the factor in samples of this tissue

Co-expressed genes (300):
CARNMT1, PPP2R5E, PSMD5, C2orf69, RAB1A, HNRNPH1, NDUFA5, EIF4E, TRA2A, ZFP14, ZNF677, ETFBKMT, PANK1, PPP6C, SEH1L, MYB, ZFAND6, GABPB2, AC005251.3, MAT2B, TFAP2C, RP1-278E11.3, MOB1B, CA13, ZC2HC1A,
TXNL1, SRRM1, CNOT7, PREPL, REST, CDC42SE2, OBI1, ZNF550, FAM153B, RPL23, GLB1L3, CDC37L1, TRIT1, ANKRD46, LMLN, VBP1, CTD-2290C23.1, ZNF681, MTHFD2L, EAF1, RFFL, FAM153A, PCMTD1, ZCCHC7, COIL,
GLCCI1, PPP1R2, CLDND1, YTHDF2, PEX11B, PUS7, TTC32, ZNF273, NACA4P, CTDSPL2, SMARCAD1, FAM204A, HACE1, PGGT1B, SPAG16, SMIM14, CH507-9B2.9, SUMO1, EEF1AKMT2, IER3IP1, PRRC1, RPL31P11, SIAH1, SRGAP2C, PRDM1,
RALYL, UBE2B, CNTD1, PPM1B, FAM221A, SHLD2P1, ZBTB18, MEAF6, USP6, CAPZA2, KCTD6, SSR1, SELENOT, ZNF548, LRIG2, FAM74A4, SRP9, DZANK1, MBIP, TBL1XR1, ATF1, MYLK4, SNIP1, TNFRSF13C, NAP1L2,
GPRASP3, KMT2E, PRKAA1, CEP20, SEPTIN7, AC002310.17, MAP4K5, MPIG6B, GLDN, LSM11, RORB, XK, HDIP1, SPCS1, PAQR3, GABARAPL2, GIPC2, SRSF2, ZNF599, OARD1, POGLUT1, CLDN16, GTPBP10, RAB6A, SRP19,
RAB14, HIPK1, MANSC1, RP5-1000K24.2, CD1E, PPP1CB, SUMO2, POLR2M, RIOX2, NPY1R, RMI1, C11orf71, ZBTB43, MMD, R3HDM2, LSM14A, RAB21, TMEM128, OCLN, CTD-2287O16.1, SUDS3, CLDN8, TMX1, NEIL2, RALA,
PPP4R3A, MBTD1, MKRN1, THUMPD1, NACA3P, P2RY1, POLI, BET1, TSPAN13, CD1A, TSN, CSNK1A1, PRIMPOL, CCDC152, DLD, ARHGAP12, OSBPL11, RAMAC, RAB2B, YTHDC1, TMEM184C, TRAPPC6B, RP11-362F19.2, CLPX, CD9,
PTBP2, GRSF1, MRFAP1L1, KIF21A, KMO, STXBP3, NADK2, ZNG1F, RP11-569G9.7, AC025335.1, ASB7, ZNF585A, ZNF22, BTC, LDLRAD3, ZNF639, C5orf15, MTND5P26, UBE2N, MSL2, GJA1, LRRC1, YIPF6, YTHDC2, KDM2B,
CHPT1, BRWD3, PDCD4, CCDC117, MRPS31P5, CNOT2, CEP83, CLINT1, SLC22A3, PPIL3, ARFIP1, CLCN3, SLC22A5, RIMS2, RP11-35D5.4, CBR4, ALG13, SLC25A30, HMGN3, TM2D1, UGCG, PCNP, FAM135A, TRIM58, LIX1,
TMEM106B, NPM1P10, GCH1, VPS26A, HSF2, OR51E2, PCMTD2, LRIF1, BTF3L4, OTUD1, SCD5, ZRANB2, KLRA1P, SCAI, FBXO3, CACNB2, ABO, VWC2, UBE4B, C1orf56, CHRFAM7A, IKZF5, NHLRC3, RWDD4, L3MBTL4,
ID4, DIMT1, NHLRC2, THAP5, ZNF345, RAB40B, AK7, SLC71A3P, CCL15-CCL14, ZBTB25, RP4-635E18.9, ATF7IP2, H3-3B, H3-3A, RAB28, SMNDC1, TECRL, SLC19A2, ART4, PRPS2, DGKB, CCNT1, BMP3, FAM114A2, STYX,
TMBIM4, NR5A2, SLC25A40, RUNDC3B, TMEM168, DCPH1, HPSE, SH3BP2, OTUD7A, RP11-478B9.2, ZCCHC10, DTWD2, KBTBD12, ADH4, PSMG4, TMEM78, CPS1, RPS4XP5, WTAP, YPEL1, LRRC75A, TMEM144, EVI5, ARID4B, NPTN
